Organism: Homo sapiens
Source: miEAA, GO Annotations indirect mature

microRNAs (491):
hsa-miR-4692 hsa-miR-4795-3p hsa-miR-106b-5p hsa-miR-411-5p hsa-miR-6512-3p hsa-miR-6077 hsa-miR-3173-5p hsa-miR-30c-5p hsa-miR-6774-5p hsa-miR-668-3p hsa-miR-371b-3p hsa-miR-498-5p hsa-miR-5685 hsa-miR-1183 hsa-miR-125b-5p hsa-miR-8082 hsa-miR-5003-5p hsa-miR-335-3p hsa-miR-1182 hsa-miR-3164 hsa-miR-4282 hsa-miR-4761-5p hsa-miR-6836-3p hsa-miR-7976 hsa-miR-193b-3p
hsa-miR-1913 hsa-miR-2110 hsa-miR-4761-3p hsa-miR-3163 hsa-miR-148a-3p hsa-miR-3914 hsa-miR-1207-5p hsa-miR-1307-3p hsa-miR-3166 hsa-miR-4795-5p hsa-miR-19b-3p hsa-miR-3927-5p hsa-let-7i-5p hsa-miR-450a-2-3p hsa-miR-6769b-3p hsa-miR-4690-3p hsa-miR-4286 hsa-miR-92a-3p hsa-miR-3978 hsa-miR-1277-5p hsa-miR-1255a hsa-miR-199a-5p hsa-let-7a-5p hsa-miR-5693 hsa-miR-3928-3p
hsa-miR-6846-3p hsa-miR-3150a-3p hsa-miR-548s hsa-miR-6831-3p hsa-miR-5191 hsa-miR-18a-5p hsa-miR-4719 hsa-miR-3152-5p hsa-miR-4643 hsa-miR-4739 hsa-miR-6832-5p hsa-miR-301a-3p hsa-miR-181b-3p hsa-miR-142-5p hsa-miR-877-5p hsa-miR-664b-3p hsa-miR-7850-5p hsa-miR-4469 hsa-miR-4295 hsa-miR-6773-3p hsa-miR-607 hsa-miR-4775 hsa-miR-6760-3p hsa-miR-585-3p hsa-miR-196a-5p
hsa-miR-4524a-3p hsa-miR-4458 hsa-miR-507 hsa-miR-449c-5p hsa-miR-421 hsa-miR-550a-3p hsa-miR-4695-3p hsa-miR-125a-3p hsa-miR-140-3p hsa-miR-34b-5p hsa-miR-1324 hsa-miR-3150b-3p hsa-miR-6864-3p hsa-miR-6838-5p hsa-miR-451a hsa-miR-6088 hsa-miR-4732-5p hsa-miR-4753-3p hsa-miR-7973 hsa-miR-3157-5p hsa-miR-4635 hsa-miR-8080 hsa-miR-149-3p hsa-miR-4639-3p hsa-miR-3135b
hsa-miR-196b-5p hsa-miR-6813-5p hsa-miR-30e-5p hsa-miR-4454 hsa-miR-6763-5p hsa-miR-3155b hsa-miR-3183 hsa-miR-6746-5p hsa-miR-3691-5p hsa-miR-6845-3p hsa-miR-6873-5p hsa-miR-3672 hsa-miR-3125 hsa-miR-367-5p hsa-miR-4438 hsa-miR-2682-5p hsa-miR-4770 hsa-miR-664a-3p hsa-miR-34b-3p hsa-miR-494-3p hsa-miR-4762-5p hsa-miR-141-3p hsa-miR-4253 hsa-miR-29b-3p hsa-miR-5703
hsa-miR-6808-3p hsa-miR-6893-5p hsa-miR-8085 hsa-miR-519b-3p hsa-miR-3157-3p hsa-miR-4430 hsa-miR-627-3p hsa-miR-215-3p hsa-miR-545-3p hsa-miR-6883-3p hsa-miR-4712-3p hsa-miR-1268a hsa-miR-493-3p hsa-miR-28-5p hsa-miR-6834-5p hsa-miR-138-5p hsa-miR-130b-3p hsa-miR-324-3p hsa-miR-4534 hsa-miR-526b-3p hsa-miR-4650-5p hsa-miR-4524a-5p hsa-miR-181a-5p hsa-miR-6825-5p hsa-let-7f-5p
hsa-miR-940 hsa-miR-548f-5p hsa-miR-3137 hsa-let-7b-5p hsa-miR-92b-3p hsa-miR-3652 hsa-miR-503-5p hsa-miR-1255b-5p hsa-miR-198 hsa-miR-205-5p hsa-miR-1268b hsa-miR-181a-2-3p hsa-miR-1321 hsa-miR-302a-5p hsa-miR-146b-3p hsa-miR-425-5p hsa-miR-6829-3p hsa-miR-6720-5p hsa-miR-4723-3p hsa-miR-4689 hsa-miR-4731-5p hsa-miR-197-3p hsa-miR-150-5p hsa-miR-1224-3p hsa-miR-4516
hsa-miR-589-3p hsa-miR-4768-3p hsa-miR-199a-3p hsa-miR-4735-5p hsa-let-7e-5p hsa-miR-3616-5p hsa-miR-4773 hsa-miR-375-3p hsa-miR-6807-5p hsa-miR-6869-5p hsa-miR-6778-3p hsa-miR-195-5p hsa-miR-6814-5p hsa-miR-145-5p hsa-miR-6856-5p hsa-miR-6785-5p hsa-miR-216b-5p hsa-miR-1267 hsa-miR-210-5p hsa-miR-6817-3p hsa-let-7c-5p hsa-miR-629-3p hsa-miR-4685-3p hsa-miR-4691-5p hsa-miR-6894-5p
hsa-miR-93-5p hsa-miR-3155a hsa-miR-6791-3p hsa-miR-4680-5p hsa-miR-132-3p hsa-miR-744-3p hsa-miR-4667-3p hsa-miR-642a-5p hsa-miR-660-3p hsa-miR-6795-5p hsa-miR-153-5p hsa-miR-335-5p hsa-miR-193a-3p hsa-miR-106a-5p hsa-miR-519c-3p hsa-miR-6510-5p hsa-miR-764 hsa-miR-8060 hsa-miR-4280 hsa-miR-450b-5p hsa-miR-4500 hsa-miR-374b-3p hsa-miR-30d-5p hsa-miR-4271 hsa-miR-519d-3p
hsa-miR-126-5p hsa-miR-1972 hsa-miR-6758-5p hsa-miR-423-3p hsa-miR-8055 hsa-miR-7111-5p hsa-miR-4299 hsa-miR-6511a-5p hsa-miR-6722-3p hsa-miR-214-3p hsa-let-7g-5p hsa-miR-6849-3p hsa-miR-548g-5p hsa-miR-3605-5p hsa-miR-548au-3p hsa-miR-5581-5p hsa-miR-922 hsa-miR-4774-3p hsa-miR-331-3p hsa-miR-6759-3p hsa-miR-6780b-5p hsa-miR-4514 hsa-miR-122-5p hsa-miR-6858-5p hsa-miR-504-3p
hsa-miR-6835-3p hsa-miR-1295b-3p hsa-miR-6501-5p hsa-miR-129-5p hsa-miR-3064-3p hsa-miR-3934-3p hsa-miR-3613-3p hsa-miR-6892-3p hsa-miR-6870-5p hsa-miR-520a-5p hsa-miR-1200 hsa-miR-6820-3p hsa-miR-181b-2-3p hsa-miR-4325 hsa-miR-130b-5p hsa-miR-6789-3p hsa-miR-1304-5p hsa-miR-769-5p hsa-miR-6888-5p hsa-miR-7159-3p hsa-miR-103a-3p hsa-miR-6808-5p hsa-miR-3926 hsa-miR-5589-5p hsa-miR-518a-5p
hsa-miR-154-3p hsa-miR-6883-5p hsa-miR-20b-5p hsa-miR-6741-3p hsa-miR-6862-5p hsa-miR-3662 hsa-miR-4517 hsa-miR-579-3p hsa-miR-6810-5p hsa-miR-1470 hsa-miR-125a-5p hsa-miR-5698 hsa-miR-4524b-5p hsa-miR-6752-3p hsa-miR-143-3p hsa-miR-646 hsa-miR-10a-5p hsa-miR-4297 hsa-miR-4279 hsa-miR-4287 hsa-miR-33a-5p hsa-miR-4270 hsa-miR-6859-5p hsa-miR-218-5p hsa-miR-3680-3p
hsa-miR-7152-3p hsa-miR-4433a-3p hsa-miR-548ah-5p hsa-miR-7113-3p hsa-miR-4252 hsa-miR-4480 hsa-miR-642b-3p hsa-miR-4301 hsa-miR-4784 hsa-miR-4675 hsa-miR-4703-3p hsa-miR-186-3p hsa-miR-18b-3p hsa-miR-497-5p hsa-miR-6769a-3p hsa-miR-585-5p hsa-miR-590-3p hsa-miR-4451 hsa-miR-889-5p hsa-miR-5197-3p hsa-miR-24-3p hsa-miR-4749-3p hsa-miR-527 hsa-miR-4423-5p hsa-miR-3178
hsa-miR-17-5p hsa-miR-302b-5p hsa-miR-1303 hsa-miR-6777-3p hsa-miR-4441 hsa-miR-1909-3p hsa-miR-2276-5p hsa-miR-200c-3p hsa-miR-6872-3p hsa-miR-557 hsa-miR-487a-3p hsa-miR-888-5p hsa-miR-6859-3p hsa-miR-4735-3p hsa-miR-643 hsa-miR-6757-3p hsa-miR-483-5p hsa-miR-4525 hsa-miR-302d-5p hsa-miR-3671 hsa-miR-151a-3p hsa-miR-6499-5p hsa-miR-30b-5p hsa-miR-1178-5p hsa-miR-433-3p
hsa-miR-1305 hsa-miR-6831-5p hsa-miR-4482-3p hsa-miR-4711-5p hsa-miR-4434 hsa-miR-7111-3p hsa-miR-3916 hsa-miR-5590-3p hsa-miR-3666 hsa-miR-4728-5p hsa-miR-4723-5p hsa-miR-874-3p hsa-miR-1910-3p hsa-miR-499b-3p hsa-miR-519a-3p hsa-miR-329-3p hsa-miR-4709-3p hsa-miR-378a-3p hsa-miR-1226-5p hsa-miR-1208 hsa-miR-373-5p hsa-miR-143-5p hsa-miR-525-5p hsa-miR-124-3p hsa-miR-599
hsa-miR-5000-5p hsa-miR-548aj-5p hsa-miR-208a-5p hsa-miR-513b-5p hsa-miR-6792-3p hsa-miR-6734-3p hsa-miR-15a-5p hsa-miR-7154-5p hsa-miR-19a-3p hsa-miR-2682-3p hsa-miR-5587-5p hsa-miR-499a-3p hsa-miR-1827 hsa-miR-6887-5p hsa-miR-4756-5p hsa-miR-4531 hsa-miR-4715-3p hsa-miR-6842-3p hsa-miR-5190 hsa-miR-128-3p hsa-miR-497-3p hsa-miR-6757-5p hsa-miR-6799-3p hsa-miR-548aw hsa-miR-1250-3p
hsa-miR-3927-3p hsa-miR-616-5p hsa-miR-125b-1-3p hsa-miR-3190-5p hsa-miR-4261 hsa-miR-301b-3p hsa-miR-4638-5p hsa-miR-4311 hsa-miR-4796-3p hsa-miR-484 hsa-miR-454-5p hsa-miR-496 hsa-miR-424-5p hsa-miR-3936 hsa-miR-548e-5p hsa-miR-544b hsa-miR-4741 hsa-miR-449b-3p hsa-miR-6804-5p hsa-miR-185-3p hsa-miR-3609 hsa-miR-200a-3p hsa-miR-320b hsa-miR-584-5p hsa-miR-20a-5p
hsa-miR-513a-5p hsa-miR-5787 hsa-miR-6857-5p hsa-miR-5589-3p hsa-miR-573 hsa-miR-6853-5p hsa-miR-5010-5p hsa-miR-4420 hsa-miR-30a-5p hsa-miR-6873-3p hsa-miR-4725-3p hsa-miR-1468-3p hsa-miR-27a-3p hsa-miR-7110-3p hsa-miR-98-5p hsa-miR-625-3p hsa-miR-4294 hsa-miR-3149 hsa-miR-4324 hsa-miR-9-3p hsa-miR-6731-5p hsa-miR-6734-5p hsa-miR-3134 hsa-miR-33b-5p hsa-miR-1244
hsa-miR-7703 hsa-miR-548x-5p hsa-miR-18b-5p hsa-miR-892b hsa-miR-107 hsa-miR-3614-3p hsa-miR-130a-3p hsa-miR-15b-5p hsa-miR-6085 hsa-miR-4691-3p hsa-miR-203a-3p hsa-miR-4524b-3p hsa-miR-320a-3p hsa-miR-454-3p hsa-miR-7107-5p hsa-miR-6799-5p hsa-miR-4505 hsa-miR-769-3p hsa-miR-6754-5p hsa-miR-208b-5p hsa-miR-875-5p hsa-miR-642a-3p hsa-miR-6786-3p hsa-miR-1234-3p hsa-miR-6499-3p
hsa-miR-4708-5p hsa-miR-34a-5p hsa-miR-6798-5p hsa-miR-766-3p hsa-let-7d-5p hsa-miR-2278 hsa-miR-5187-5p hsa-miR-6781-3p hsa-miR-371b-5p hsa-miR-5696 hsa-miR-200b-3p hsa-miR-155-5p hsa-miR-4763-3p hsa-miR-6867-3p hsa-miR-635 hsa-miR-16-5p

microRNA set: stress-activated MAPK cascade (GO:0051403)
